Organism: Caenorhabditis elegans
Source: Gene Ontology annotations
Aspect: biological process
Evidence codes: IBA biological aspect of ancestor; IMP mutant phenotype

Genes annotated directly (3):
- fat-7 (Delta(9)-fatty-acid desaturase fat-7): acts upstream of or within, IMP PMID:33009389
- hif-1 (Hypoxia-inducible factor 1;PAS domain-containing protein): involved in, IBA
- pqm-1 (Zinc finger transcription factor pqm-1): involved in, IMP PMID:33009389

GO term: intracellular oxygen homeostasis
A homeostatic process involved in the maintenance of a steady state level of oxygen within a cell.
Identifier: GO:0032364
Synonyms: cellular oxygen homeostasis
Parent terms: is a intracellular chemical homeostasis
